# corpus callosum development

Organism: Homo sapiens
Source: Harmonizome dataset GO Biological Process Annotations 2015
Set type: biological process

The process whose specific outcome is the progression of the corpus callosum over time, from its formation to the mature structure. The corpus callosum is a thick bundle of nerve fibers comprising a commissural plate connecting the two cerebral hemispheres. It consists of contralateral axon projections that provide communication between the right and left cerebral hemispheres. (Gene Ontology, GO_0022038)

Genes (7):
CDK5, EPHB2, EPHB3, PTPRS, RPGRIP1L, RYK, ULK4

Link: http://amigo.geneontology.org/amigo/term/GO:0022038
